microRNA set: P4ha1
Species: Mus musculus
Database: miEAA, miRTarBase mature

microRNAs (2):
mmu-miR-129-5p, mmu-miR-122-5p
